Organism: Rattus norvegicus
Source: Gene Ontology annotations
Aspect: molecular function
Evidence codes: IBA biological aspect of ancestor; IEA electronic annotation; ISO sequence orthology; ISS sequence or structural similarity

Genes annotated directly (2):
- Gtpbp3 (GTP binding protein 3): contributes to, ISS (occurs in mitochondrion); ISO
- Mto1 (mitochondrial tRNA translation optimization 1): contributes to, IBA; IEA; ISO

GO term: tRNA 5-taurinomethyluridine synthase activity
Catalysis of the reaction: 5,10-methylenetetrahydrofolate + taurine + GTP + H2O + uridine34 in tRNA + A = 7,8-dihydrofolate + GDP + phosphate + 5-taurinomethyluridine34 in tRNA + H+ + AH2.
Identifier: GO:0160236
Parent terms: is a transferase activity; is a catalytic activity, acting on a tRNA
